Organism: Gallus gallus
Source: Gene Ontology annotations
Aspect: molecular function
Evidence codes: IDA direct assay; IEA electronic annotation

Genes annotated directly (1):
- NRCAM (neuronal cell adhesion molecule): enables, IDA PMID:1512296

Genes annotated directly: enables, IEA (6):
- AGL (amylo-alpha-1, 6-glucosidase, 4-alpha-glucanotransferase)
- ENDOU (endonuclease, poly(U) specific)
- ENPP2 (ectonucleotide pyrophosphatase/phosphodiesterase 2)
- EPM2A (epilepsy, progressive myoclonus type 2A, Lafora disease (laforin))
- STBD1 (starch binding domain 1)
- VTN (vitronectin)

Further genes annotated to more specific terms (8):
- PPP1R3A (protein phosphatase 1 regulatory subunit 3A)
- GPCPD1 (glycerophosphocholine phosphodiesterase 1)
- A0A8V0Y9D4
- GINS4 (GINS complex subunit 4 (Sld5 homolog))
- PTX3 (pentraxin 3)
- PPP1R3D (protein phosphatase 1 regulatory subunit 3D)
- LOC121111712 (protein phosphatase 1 regulatory subunit 3E-like)
- REG4A (regenerating family member 4A)

GO term: polysaccharide binding
Binding to a polysaccharide, a polymer of many (typically more than 10) monosaccharide residues linked glycosidically.
Identifier: GO:0030247
Parent terms: is a carbohydrate binding
Child terms with annotated genes: (1->3)-beta-D-glucan binding (1); mannan binding (1); glycogen binding (6); starch binding (3)
